# increased rectum adenocarcinoma incidence

Organism: Mus musculus
Source: Mouse Genome Informatics, Mammalian Phenotype annotations of single-gene genotypes

higher than normal incidence of a malignant neoplasm of epithelial cells in the rectum

Genes whose perturbation gives this phenotype (2):
- Bub1b (BUB1B, mitotic checkpoint serine/threonine kinase): Bub1b<tm1.1Hsl>/Bub1b<+> PMID:23878276
- Tgfb1 (transforming growth factor, beta 1): Tgfb1<tm1Rif>/Tgfb1<tm1Rif> PMID:19022904

Identifier: MP:0009315
Parent terms: is a increased large intestine adenocarcinoma incidence
